# establishment of protein localization to telomere

Organism: Bos taurus
Source: Gene Ontology annotations
Aspect: biological process
Evidence codes: IEA electronic annotation

The directed movement of a protein to a specific location in the telomeric region of a chromosome.

Genes annotated directly: involved in, IEA (4):
ACD BRCA2 POT1 TERT

Identifier: GO:0070200
Synonyms: establishment of protein localisation to telomere; establishment of protein localization to chromosome, telomeric region
Parent terms: is a establishment of protein localization to chromosome
